# abnormality of the dental pulp

Organism: Homo sapiens
Source: Harmonizome dataset HPO Gene-Disease Associations
Set type: phenotype
Association: gene-phenotype associations by mapping disease genes to disease phenotypes
Measurement: association by data aggregation

An abnormality of the dental pulp. (Human Phenotype Ontology, HP_0006479)

Genes (21):
TP63, GJA1, WDR35, RAI1, FGFR2, WDR19, DLX3, IFT43, FGF10, GALNT3, IFT122, FLII, SMOC2, FGF23, FGFR3, FGF3, KL, DSPP, FAM20A, OCRL, EDA

Link: http://compbio.charite.de/hpoweb/showterm?id=HP:0006479
